Relations of Homo sapiens LRP8 in curated interaction databases, through Pathway Commons

LRP8 interacts with ALB (IntAct/BioGRID) [PMID 26496610]; ANAPC10 (BioGRID) [PMID 10827173]; ANGEL2 (IntAct/BioGRID) [PMID 26496610]; ANKFY1 (BioGRID) [PMID 34079125]; APBA1 (BioGRID) [PMID 17428983]; APBA2 (BioGRID) [PMID 10827173]; APBB1 (BioGRID) [PMID 17428983]; APC (IntAct/DIP) [PMID 19116273]; APLP2 (IntAct) [PMID 32814053]; APOE (IntAct/BioGRID/HPRD) [PMID 8626535, 12167620, 12950167, 32814053]; APOH (BioGRID/HPRD) [PMID 12807892]; APP (BioGRID) [PMID 17428983]; ARF6 (BioGRID) [PMID 34079125]; ARHGAP39 (IntAct/BioGRID) [PMID 26496610]; ATG16L1 (BioGRID) [PMID 37689310]; C19orf47 (IntAct/BioGRID) [PMID 26496610]; CAMSAP3 (IntAct/BioGRID) [PMID 26496610]; CAV1 (BioGRID) [PMID 34079125]; CFH (BioGRID) [PMID 34943047]; CFTR (IntAct) [PMID 36012204]; CLU (HPRD) [PMID 12824284]; CRCT1 (IntAct) [PMID 32814053]; CRTC3 (IntAct/BioGRID) [PMID 26496610]; CSNK1D (IntAct) [PMID 32814053]; CTNNB1 (IntAct) [PMID 32814053].
LRP8 interacts with CUL3 (BioGRID) [PMID 35563538]; DAB1 (BioGRID/HPRD) [PMID 10380922, 10827173, 10827199, 16481437]; DAB2 (BioGRID) [PMID 16101684]; DENND6A (BioGRID) [PMID 34079125]; DLG4 (BioGRID/HPRD) [PMID 10827173, 16332682]; DOCK6 (IntAct/BioGRID) [PMID 26496610]; EFNB3 (IntAct) [PMID 21460838]; EGFR (BioGRID) [PMID 28065597]; GGA1 (IntAct) [PMID 32814053]; GHDC (IntAct/BioGRID) [PMID 26496610]; GIPC1 (BioGRID) [PMID 10827173]; GRIN1 (BioGRID/HPRD) [PMID 16332682]; HNRNPD (BioGRID) [PMID 26318153]; HNRNPL (BioGRID) [PMID 28611215]; ITGB1BP1 (BioGRID) [PMID 10827173]; KAT5 (IntAct) [PMID 32814053]; KDR (IntAct) [PMID 30139844]; KRAS (BioGRID) [PMID 34079125]; KRT8 (IntAct/BioGRID) [PMID 30021884]; LAMP2 (BioGRID) [PMID 34079125]; LAMP3 (BioGRID) [PMID 34079125]; LAMTOR1 (BioGRID) [PMID 34079125]; LRPAP1 (IntAct/DIP/BioGRID/HPRD) [PMID 10231386, 12899622, 16101684, 20223215, 28514442, 33961781]; MAP3K5 (IntAct) [PMID 32814053]; MAPK8IP1 (BioGRID) [PMID 10827173, 10827199].
LRP8 interacts with MAPK8IP2 (BioGRID) [PMID 10827173, 10827199]; MDK (BioGRID) [PMID 12573468]; MKRN2 (BioGRID) [PMID 32460013]; MOV10 (BioGRID) [PMID 22658674]; MYLIP (BioGRID) [PMID 22109552]; NECAB3 (IntAct) [PMID 32814053]; NOS1AP (BioGRID) [PMID 10827173]; NRAS (BioGRID) [PMID 30639242]; NXF1 (BioGRID) [PMID 22658674]; PPP1R9A (IntAct/BioGRID) [PMID 26496610]; PRCC (IntAct/BioGRID) [PMID 26496610]; PRKRIP1 (IntAct/BioGRID) [PMID 26496610]; RAB11A (BioGRID) [PMID 34079125, 37232246]; RAB25 (BioGRID) [PMID 37232246]; RAB2A (BioGRID) [PMID 34079125]; RAB3B (BioGRID) [PMID 34079125]; RAB4A (BioGRID) [PMID 34079125, 37232246]; RAB5A (BioGRID) [PMID 34079125]; RAB5C (BioGRID) [PMID 34079125]; RAB7A (BioGRID) [PMID 34432599]; RAB9A (BioGRID) [PMID 34079125]; RAD51 (IntAct/BioGRID) [PMID 26496610]; RELN (BioGRID/HPRD) [PMID 10571240, 12670700, 12899622, 17548821, 21844191, 23951306 and 2 more]; RHOB (BioGRID) [PMID 34079125]; SCN3A (BioGRID) [PMID 10827173].
LRP8 interacts with SNX17 (BioGRID/HPRD) [PMID 12169628, 24705369]; SS18 (IntAct) [PMID 20195357]; STX7 (BioGRID) [PMID 34079125]; SYNJ2BP (BioGRID) [PMID 10827173]; TGOLN2 (IntAct/BioGRID) [PMID 29568061, 35696571]; TMEM17 (IntAct/BioGRID) [PMID 26638075]; TRIM25 (BioGRID) [PMID 29117863]; TRIM67 (BioGRID) [PMID 36215168]; TXN (IntAct) [PMID 32814053]; TYK2 (IntAct/BioGRID) [PMID 26496610]; USP11 (IntAct/BioGRID) [PMID 26496610]; VIRMA (BioGRID) [PMID 29507755]; VLDLR (IntAct/BioGRID) [PMID 10571241, 17548821, 20223215, 30873003].